# HP_NEOPLASM_OF_THE_GALLBLADDER

Organism: Homo sapiens
Source: MSigDB 2026.2.Hs, Human Phenotype Ontology

Neoplasm of the gallbladder. The presence of a neoplasm of the gallbladder. [https://orcid.org/0000-0002-0736-9199]

Members (7):
- MST1 (macrophage stimulating 1)
- APC (APC regulator of Wnt signaling pathway)
- SEMA4D (semaphorin 4D)
- GPR35 (G protein-coupled receptor 35)
- ARSA (arylsulfatase A)
- TCF4 (transcription factor 4)
- PSAP (prosaposin)

Exact source: HP:0100575
